# outer SZ in primary somatosensory cortex

Organism: Homo sapiens
Source: Harmonizome dataset Allen Brain Atlas Prenatal Human Brain Tissue Gene Expression Profiles
Set type: tissue
Association: gene-tissue associations by differential expression of gene across tissues
Measurement: gene expression by microarray

High expression (608):
PATZ1, C1orf226, PGGHG, GRAP, CAGE1, CD177, CLNK, CTSO, MBTPS1, RBPJP6, CTBP2P4, PLAGL1, MOCS3, F2R, ADH4, MAP1S, NUP93, NRG1, PPP2R3B, WDR24, VSX1, NHSL2, MMP25, ALG2, LZTS2,
UTF1, HOPX, ATP10B, CARHSP1, FGFR2, TRMO, SLCO1C1, MSL2, SACK1D, ARAF, ZBTB6, G3BP1, PECR, TMEM158, SGCB, HGF, DPEP2, CTBP2P5, SCRN1, FAHD2B, NELFE, INTS5, ADD1, TNIP2, CLP1,
DRG2, TTLL4, EP400, ERVV-1, NEUROG1, RNASEH2A, LOC440292, EIF3G, ERCC1, GCDH, F3, CASQ1, GPR146, LCT, IDH2, CADM4, NKX3-2, SLC35B2, ZHX3, DMRTB1, ELAVL1, SLC2A10, PCBP2, SHMT2, RAB8A,
LOC286359, WBP1L, HS3ST1, CTNNA1, HDAC6, PIK3R5, HOXB-AS3, BUB3, SHKBP1, TIMELESS, UHRF1, ELAPOR1, SEPTIN9, POLG, DPF2, RHOA, DTX2, SOX11, DMRTA1, PDLIM2, ERMAP, TRIP13, HASPIN, KCTD6, HMGCL,
NRM, NCAPD3, MAPKAPK3, ZNF207, KRT17P5, MMGT1, CDK5RAP3, MAP1LC3C, RAD51B, NONO, APEX2, ITPRIP, YY2, PCDHGB5, DIP2B, TMBIM1, PLAC1, LOC100132831, BMP7, ELP5, TMEM187, SORBS2, TTI1, DDAH2, EIF3IP1,
PRAG1, ALYREF, SCN5A, B3GNT8, EOMES, PLAC9, CPT1A, PSMB2, COG2, LYN, RFXANK, PRKD2, REEP4, LOC390705, LOC727803, GLA, CCNF, LRP8, KBTBD2, PRDM16-DT, PPP1R17, CCS, CHRDL1, TBL2, ITPRID1,
RASA3, FBLN1, GEMIN4, PEA15, MOXD1, PRM3, GSTM2P1, RAD54L, KIF22, HSD17B10, DCAF7, C8orf33, MEPCE, NEDD4L, TRIM9, COMMD4, CEACAM20, MNX1, RRS1, SOX3, CCND2, SPNS3, NUBP1, PLS1, OAF,
RAD51, OR8D2, KIFC1, ROBO2, MSH5, WDR20, CDCA3, EZR, LRRC57, MACROH2A1, LINC03040, TMEM94, GTF2IRD2P1, C21orf58, CCL19, ZC3H13, LPAR3, LOC554174, WIPF3, ZBTB3, PLAT, KIF20A, PLP2, UBE2CP4, LOC441722,
DUSP16, SORD, PRDX1, EIF3I, MAPK1, ZNF619, ADAMTS7, CDK2, GINS2, CATSPER4, LOC439933, SRSF9, CSTF2, MAGEA9, ATP6V0A2, CPNE3, GPAM, STOM, NME8, LMNB1, MDK, DDX39A, ACADS, PRSS33, NCAPD2,
STON1, CORO1C, ITGB5, CHST3, RFT1, BRCA2, AIF1L, CDC20, STK17A, TANK, TFAP2C, DCPS, SART1, TMEM33, DUSP14, GPX3, SLC44A2, AP3M1, RLBP1, KNSTRN, NHLH1, PLCB3, STX10, HES6, POLR3C,
VKORC1, NELFCD, FLOT2, SDCBP, UBE2S, SPART-AS1, PAAF1, PKMYT1, SPO11, AURKA, H3C15, PDPN, MYT1, MPDU1, NHERF1, UNG, COL9A2, PREX2, CENPM, TBX1, FZD2, SEC23B, TMEM177, SMARCAL1, METTL25B,
PMF1, PPP4C, RNF114, LOC389033, POLR2D, DECR1, TNP1, PLK1, ZNRF3, POLR2G, GLI3, NME4, MCM5, PCDHGA5, SURF1, RPN2, ALG8, PRELID3B, H2AZ2, GNPDA1, DVL2, KPNA2, ANP32CP, BCKDHA, PHYHD1,
PLPBP, ADGRG6, RPL8, CSNK2B, SETD7, CCNK, FZD8, OGFOD3, IQGAP3, OTULIN, NFATC3, MCM7, TPX2, CRTAP, MED28, MGC70870, SORBS1, SCML2, TACC3, HNRNPA1P60, DPY19L1, SMIM7, GSTM5, H3C13, BRD1,
NEUROD4, GPN2, POLR2C, MVB12A, ZNF620, INCENP, TSEN34, SFRP1, FLJ16124, HGD, FBN2, CHTOP, NEMP1, ASPN, AURKB, SOAT1, QSER1, CA2, SEL1L3, UBE2C, GALK1, LMNB2, LSM2, RACK1, SLC27A1,
INSM1, CD9, SERPING1, SLC25A20, CENPA, LRRC10B, AKR7L, CCDC141, FAM53B, OLAH, TGFB1I1, PICSAR, RFWD3, TNC, RGP1, IFNA1, GLIPR2, THBS1, HNRNPA1P12, WSCD1, COMT, RGCC, LRP1, EDARADD, KIF23,
CERK, MGC16275, HRH4, NXN, FOXN4, IGDCC3, SLC1A5, CRLF3, SNX1, TMEM179, PHLDA1, CAPG, PTX3, PSMD11, C2orf68, STX2, SPMIP4, CHMP1B, PAGE1, SAMM50, PCDHB16, SYNCRIP, ZSCAN9, FAM107A, USP40,
ACADVL, AKR7A3, NTPCR, MAST4, NOTCH2NLA, RCC1L, NUDT5, LOC391322, PRKX, LAMA1, APOC3, RRP1B, LOC440181, KCNJ8, ATPAF2, C7orf33, ACSBG1, RMI2, FOXRED1, HIRIP3, ATP6V0E1, AKIRIN2, MTRFR, ZNF438, LINC00999,
DKC1, CKAP2, TBX18, H3-4, OTX1, PRDX3, DDX11, HEMK2, TMEM98, NAGA, AMMECR1, TK1, PENK, FOXN3, PREX1, CST7, NDE1, TMEM132B, CASP1, LOC389842, IMPA2, FAM86C2P, POM121C, SARS2, EVA1C,
SCAMP2, AKAIN1, ANP32BP1, PIMREG, CCDC22, SLC15A2, TRABD2B, ZFPL1, RUMY4, PGRMC2, CSTF1, NPEPL1, ACOT9, MOCOS, PLCE1, PRR15, HMCES, CNTFR, FHDC1, PRC1, AKR1D1, TAF15, POC1A, ACAA2, RHOBTB3,
CERS2, CEP250, BIRC5, ANAPC11, CCNA2, TLX1NB, CKB, ANP32B, TCIM, TTYH2, E2F8, CDK4, NUP37, KIF4A, ABHD16A, MYO10, ANXA11, HNRNPA1, POLD1, RPA1, KIF19, METTL1, MRGBP, ARHGEF39, RBPJ,
DMRTA2, GINS4, TTLL10, EXT1, KLHL10, YTHDF3, FEN1, PTTG2, U2AF1, TIGD6, PLA2G3, KLHL24, SYNGR1, CA12, EDN2, USP39, RRM2, GEM, ASAP1, SKA1, PTK7, ITPRIPL1, WDR18, MORC2, MSN,
ADCY7, C11orf42, CTDSP2, WRAP73, HMGN1, ATAD2, TRIOBP, ZNF704, PTTG3P, PTTG1, RHOJ, APEX1, PRKY, FANCC, SMG8, GRAMD1C, PAN2, CPSF1, PDIA6, GMPPB, CTBP2, VPS26C, MCM2, SPC24, ORM2,
GUCD1, PSME1, LOC643441, ST13P4, SELENBP1, KIF2C, H2AX, MYBL2, VPREB3, LINC00029, CD164, MFAP2, GSTK1, TNFRSF13C, POLA2, SCARB2, PSRC1, ESPL1, LRRC3B, PHF19, PALD1, TGM6, SINHCAF, BMP2K, FHOD3,
CAPN9, EMP3, XRCC6, COL6A2, FAHD2A, GADD45A, WDFY3, FDXACB1, PACSIN3, MAMDC2, NCAPH, ILF2, FSTL1, RGS20, DKFZP434F142, LDLRAP1, SEPTIN2, TROAP, RNASEH2C, KCNAB2, LMAN2, FAXDC2, IGFBPL1, TSPAN31, CENPV,
LRRC58, LCN8, SERINC2, SP140, HJURP, CHEK1, SLC8B1, ATL3

Low expression (577):
FAM133A, CFAP36, SPATA33, NFE2L3, JAKMIP2, ZC3H12B, FAT2, SETDB2, KCNJ14, DYNLT2B, ARHGEF33, CPT1B, LINC00342, SLC25A5-AS1, KIF25, TRIM66, REP15, SULT1A2, PGBD4, INPP5A, CCDC30, DPP10, SERHL, CFAP53, MAP3K21,
WDR7, NDUFAF4, CATSPER2, RNF128, CSPG4P2Y, STXBP5L, DZANK1, NCOA7, TBC1D3F, TRAF3, CACYBP, KLLN, ABCC8, PERP, TRAPPC10, FBXL17, ASCC3, CCDC181, ANKRD45, GOLGA1, RARS1, MAP9, CETN4P, CYSRT1, CACNB2,
SULT1A4, PANK3, CLIP1, WTIP, DNAJC25, TAX1BP1, KDM4C, ABCA5, WDR44, ENTPD3, SIMC1, SFTPD, CACNA1G, HLA-DRB5, TMEM200A, TUBB1, NUCB2, TYW5, GLYATL1P4, STPG1, KLHDC1, GAS7, GLDN, MDH1, HSPH1,
STAG3L4, AGTPBP1, SPRYD3, RFPL3S, KCNN2, LOC644189, DYDC2, NPIPB4, IFT22, SUB1, SMIM13, DBIL5P, PNMA8A, ZNF396, AKAP11, DNAJC2, GFM2, ERRFI1, NDUFA5, ST6GALNAC3, RAB3IP, SCFD1, DEMA1, ZNF215, HPF1,
UBE3C, PROCA1, CCDC24, NME5, TAFA2, RNF32, DDI2, CNTN4, CDK5R1, PRMT8, NR2F2-AS1, CLUL1, STAR, DACH2, LOC100131289, ACOT4, SLCO1B1, SIPA1L3, ANGPTL6, NECAB1, RSPH10B, SRSF12, NOXO1, ABCA6, LGI1,
SLC66A3, MBLAC2, ANKRD42, PSMG4, MSL3B, WNT7B, NEBL, TMEM74B, FBXO36, COPS7B, PMS2P5, NAP1L3, ZBTB8OSP1, KCNS1, KRT86, PKNOX2, PTPN3, IL12B, TPTE2P1, PDIA2, SLC6A11, VLDLR-AS1, FAM204A, MLF1, CCNL2,
DPY19L2P3, TSLIG1, LINC01106, SSB, GOLGA5, KIAA0232, PRKAR2A, RASGEF1A, ARHGAP39, ENPP5, SCAI, EML5, EFNA3, RASSF7, HLA-DRB4, TP53AIP1, COA8, FAM229B, EFR3A, PLPP7, ZFP2, HLA-DRB3, GABRA1, CORO6, TPTE2P3,
DGKE, RABEP1, HLF, CDH1, SUSD4, DCUN1D1, FAR2, DRC11, AMZ2P1, LRRC37A3, ATP2B1, HECW2, KGD4, AGBL3, MACROD2, SULT1A1, ATP5IF1, HOXD11, ZNF165, TMEM170B, BEX2, LGALS8, KIFC3, LETM2, DOC2A,
GPATCH11, PRCD, SGSM1, CACNA1C, EEIG2, C22orf23, ENSA, ARHGAP24, PLEKHA6, MRPS33, ERICH5, MRPS35, COPS4, SNAPC5, NOP58, WHAMMP3, VWC2, ZNF271P, REV3L, COL24A1, SMKR1, STK31, CADPS, KLHL31, NAP1L2,
PTGER4, PTPRN2, MRPS21, ATP5MK, ORC4, GYPE, MAP2K3, SSUH2, CLDN15, GRM1, CYB561, ATG9B, TPST2, HMG20A, COXFA4, ZDHHC3, PLD6, NSUN6, KRT222, HRH2, DMPK, ARPC3, LOC100129361, PAXIP1-DT, ADORA1,
SUSD5, METTL5, NYX, NKAPL, EFCAB5, FLT3, FMN2, CDKL3, BOD1L1, RYR3, S100P, LINC01278, MCF2, PPM1J, YJEFN3, CBX6, TSPAN2, ZNF789, DST, MGAT4A, FBXO15, CNTNAP4, ANKRD24, ST6GALNAC5, MFF,
NPIPB8, LRRIQ1, ATXN7L3B, C1orf52, LRRC49, TPK1, KCNMA1, SLC2A13, CABP1, NECTIN1, CCDC87, SLC5A12, RPP38-DT, FREM1, F8, TPTE, ACAP1, TEX29, CEMP1, PARM1, LOC375196, ITGA8, SERTM1, CHRM2, PABPC1L2A,
LINC00937, HENMT1, NME7, TCEAL1, GABARAPL3, VAPA, SVIP, DMGDH, ANKRD7, PCOLCE2, UNC80, TUSC3, ANKRD20A13P, STYK1, PPOX, CCDC32, ARL3, CLTC, LRRC56, OSBPL1A, CNTNAP3P2, IFFO2, SMAP1, LARP1B, FAM184A,
RRAS2, SMARCA1, SPTBN1, COX7B, ANK3, LYST, ZDHHC23, SORCS3, FOXD4L3, COX6C, TENT4B, ELAPOR2, BIRC3, IGLL1, TXN, PRKAR2B, TRUB1, FGF23, LRRTM1, ARL6IP5, TMEM268, DNM3, DENND1C, ANKRD18A, AKAP1,
PPFIBP1, WWC2, TMEM117, DDHD1, OSGIN2, CUL3, ACAT1, LINC01011, DHX58, PIAS2, UPP1, ZNF541, CLEC2L, PMS2P4, CELF5, FRAS1, EDEM3, SLC22A3, KCNJ16, CIBAR1, EFCAB7, MRPS31, GJC2, SPON1, SIK3,
NOP10, GLT8D2, NFE2L3P2, RTN4, TCERG1L, RCAN2, PIM2, BCL2A1, LOC400553, CAPN10, EPS8L2, FCMR, TMEM250, SYBU, PPM1E, BCAT1, OGFOD1, FLJ32790, NPIPB5, OR13C8, RAB43, SLC9B2, ZNF546, BCLAF3, MYLK4,
IFT20, LCLAT1, SLC9A6, GTF2H5, NDUFB1, PPA2, CDH18, MCTP2, CYP4Z1, KLHL32, OLFM3, ZNG1E, SPRYD7, DDX1, AMD1, STRN3, XKR4, MTO1, CALB1, CDK20, CCP110, SDS, SEC11C, KRT18P55, SNORC,
RWDD3, CHD5, FAM90A1, NAAA, PRORSD1P, LYSMD2, PTBP3, ABCA17P, HPGD, FBXO45, CDH9, TEX14, ALDH3A1, KBTBD8, TRAPPC6B, FAM169A, SGIP1, GAP43, RNF126, TPD52, TSPAN19, TRPM3, RAB9B, SYCE1, CNRIP1,
LCN2, MAP1A, PCP4L1, HSPA9, PIERCE1, SPATA4, OSTM1, RUFY2, CLDN22, CFAP92, MKRN1, CYRIB, MICU3, NME9, CCNQ, BRMS1L, NDUFAF5, SRPK2, SMCO2, GIT1, RITA1, TPGS1, PHOSPHO2, FGF14, PGBDF,
BOLA3, SRP19, GUCA1B, CHMP2B, RBAK, ODF2L, OR2W3, GNAZ, BFSP1, STRADB, CERT1, PRRG1, RFK, NPIPA5, VSIG8, TTC39A, PTPRJ, LSM10, LUZP2, CDC42BPA, GHR, RIPK2, FBXO6, TMEM242, CRLF1,
EFEMP1, CRB3, CFAP100, ARLN, SMIM10L2B, CROCCP2, SCN9A, NAP1L6P, LGI4, CHURC1, MESP1, RAB3C, MRTFB, RERG, ABHD17C, OCM2, FAM78A, RAP1GAP, ZNF771, AP1AR, BBOF1, PCDH9, EXOC8, PNMA8B, GNAL,
SLC25A23, GABRG1, HCRTR2, DICER1-AS1, NPEPPS, ATP2B3, B3GALNT1, BAIAP2L2, COX18, NGB, IQSEC3, TRIM7, LOC155060, GPRASP1, STX17-AS1, ANKRD54, SLC7A14, GALNT17, PNMA3, LGALS14, ZCCHC17, PPCS, ENGASE, GUCY1A2, PRKCG,
CPNE7, MRPL40, TMEM176B, TLNRD1, ACOT12, TMEM64, ST3GAL5, POLR3H, ADAMTS18, COX6B2, RAB3A, FSIP1, GABRG2, TRAPPC14, PFKFB2, PEDS1, NTRK2, C2CD4C, PDZD2, ZBBX, TBC1D9, ANKRD55, RELN, ACP5, ZDHHC11,
LMBR1, DYNC2LI1
